SML1 (Saccharomyces cerevisiae): relations recorded in curated interaction databases

SML1 interacts with AAC1 (IntAct/BioGRID) [PMID 11805837]; ADH3 (IntAct/BioGRID) [PMID 11805837]; CCR4 (BioGRID) [PMID 29158339]; COQ6 (IntAct/BioGRID) [PMID 16554755]; MID1 (IntAct/BioGRID) [PMID 16554755]; RAD53 (BioGRID) [PMID 19457865]; REV1 (IntAct/BioGRID) [PMID 16554755]; RNR1 (IntAct/BioGRID) [PMID 9774971, 10593972, 11074005, 11904430, 16317005, 17277086 and 1 more]; RNR3 (BioGRID) [PMID 11074005]; SLF1 (BioGRID) [PMID 22271760]; SSA1 (IntAct) [PMID 19536198]; SSA2 (IntAct) [PMID 19536198]; TOP1 (IntAct/BioGRID) [PMID 16554755].